Organism: Homo sapiens
Source: Harmonizome dataset COMPARTMENTS Curated Protein Localization Evidence Scores
Set type: cellular component
Association: protein-cellular component associations by integrating evidence from manual literature curation
Measurement: association by literature curation

Genes (9):
CCT6A CCT6B CCT8 CCT2 CCT3 CCT7 CCT4 CCT5 SNORA29

Gene list: chaperonin-containing t-complex
A multisubunit ring-shaped complex that mediates protein folding in the cytosol without a cofactor. (Gene Ontology, GO_0005832)
